Organism: Rattus norvegicus
Source: Rat Genome Database disease ontology annotations
Evidence codes: IEP expression pattern; ISO sequence orthology

Genes annotated directly (5):
- Ache (acetylcholinesterase): ISO from CTD PMID:23000449
- Bche (butyrylcholinesterase): ISO from CTD PMID:22981459
- Gsr (glutathione-disulfide reductase): treatment, IEP PMID:24188896
- Pepd (peptidase D): ISO from CTD PMID:22982776
- Pon1 (paraoxonase 1): ISO from CTD PMID:11022865

Disease: Organophosphate Poisoning
Poisoning due to exposure to ORGANOPHOSPHORUS COMPOUNDS, such as ORGANOPHOSPHATES; ORGANOTHIOPHOSPHATES; and ORGANOTHIOPHOSPHONATES.
Identifier: DOID:9005292
Synonyms: Organophosphate Poisonings; Organophosphorus Poisoning; Organothiophosphate Poisoning; Organothiophosphonate Poisoning
Parent terms: is a Poisoning
